Gene set: fastigial nucleus, left
Species: Homo sapiens
Database: Harmonizome dataset Allen Brain Atlas Adult Human Brain Tissue Gene Expression Profiles
Set type: tissue
Association: gene-tissue associations by differential expression of gene across tissues
Measurement: gene expression by microarray

High expression (1641):
RAB11B, HBA2, TMEM167A, MGAT5, ACY3, SAMD8, RABEP1, ADAM15, LINC00997, PLEKHA8P1, CA5A, SSX2B, KIF5B, CAV2, SNX29, PCP2, FERMT1, PDGFRA, PKP4, BHLHA15, HMSD, CGAS, OTUD7B, RTF2, POLR2J,
LIMD1, POLR2C, MACF1, FLT1, TCN2, MARCKSL1, FOXF2, ENTPD5, S100A9, GM2A, ETFRF1, FXR1, MILR1, SNX1, CADM4, RAI14, UBE2G1, SRD5A3, ECE1, NEDD4, PSMG2, BACE2, LITATS1, CMC4, UBL3,
CDK18, ZBTB37, PICALM, MTAP, NACC2, CEP170P1, STAMBP, ANP32D, ABHD5, NOL7, OR13C4, DHFR, C12orf75, GAL3ST4, ZNF146, MIR3667HG, VN1R2, TTC4, TAOK1, ASAH1, DCTN4, IFNAR2, GATC, CRIPTO3, PADI2,
UBA3, BRIX1, ZNF271P, C11orf24, ACBD5, ASB5, AMD1, SLC6A10PB, TCF12, BHLHE41, TMEM63B, EPB41L2, MOB3B, MTMR7, RASSF2, FMNL2, PRKCSH, C19orf53, HBD, CASP1, FNTB, ZDHHC20, TCHP, NXPE3, MICALL1,
PEX5L, TMEM273, UBE2F, ELK4, DLC1, HBP1, PLD1, UEVLD, SLC7A2, ATP11A, ADAM28, FAM13C, SYNJ2, HNRNPAB, SAMD4A, GLTP, SLC5A4, TAF8, ZKSCAN8, ARLN, LEMD2, ANLN, HAGLR, TNKS, BTBD8,
TPP2, SPAST, GALNT15, SMIM10, BDNF-AS, NIPA1, RNF13, SEPSECS, SYPL1, H2AC17, FCF1, C12orf76, USH1C, PLP1, UBXN4, CBX3, ADM, RCC2, PLIN3, ADAM10, MVB12B, NCKAP5, FYTTD1, FHL5, COA5,
UGT8, ANKRD40, SECISBP2L, MDM2, ENPP6, CNTNAP4, ITCH, SLC35A5, SMOC1, DIPK1C, NCOA4, LTN1, USP31, PREX2, ABL1, IPO8, ZNF708, FAR1, C18orf54, ZNF565, SSH2, TUT7, RWDD1, FRYL, PNRC2,
CYP2J2, EML2, ACYP2, PABPC4, MEGF10, COL1A2, PCSK6, MTG1, MASTL, TNFRSF21, LIPC, AGO3, SMIM14, CENPQ, STX4, BRAP, STIMATE, DNM1P46, LZIC, GATM, SGCD, ATP10B, MIR17HG, TTLL5, ZNF684,
SPTLC1, SPTLC2, RAB7B, DNAJC1, ST6GALNAC3, ZFP36L2, CNN2, LRRC8C, SLC12A2, MRPL19, PLCD3, RELL1, WIPF1, UBR2, GJB6, NEO1, SMARCD1, SLC16A1, TRIM8, UBE2E1, OR9A2, VAMP5, PPP1R8, TMEM144, LOC100130691,
DYNLL2, KLK6, TTLL7, HBA1, ZKSCAN1, CPOX, RHOA, STMP1, CMC2, C9orf85, ZNF731P, BKGD, ARHGEF10, ZNF713, MTRR, DAAM2, SCARB2, TMEM165, ZEB2, KLF3, NFYB, GPM6B, CPSF7, FIRRE, USP6NL,
OLIG1, HADHB, COX4I2, KCNQ1OT1, TRIM16L, ELOVL5, ADGRL4, SETD7, SAR1B, PTMA, LLGL1, STX17, PRR5L, UVRAG, MBOAT1, FMO5, RAB9A, CSTF2T, DMBT1, HNRNPL, H2BC3, KLF4, BBX, CRTC3, PACC1,
DCN, MOSPD2, CARF, PIEZO2, TXLNGY, ERMN, CTTNBP2NL, TAGLN, SEC24C, MTUS1, DBR1, GLIPR1L2, STX8, TMEM170A, FOXA2, RSRP1, TPT1P9, CCDC159, REEP3, TM9SF3, TMEM69, PSMC5, FLI1, TTLL11, KIF13A,
RBMS2, TBC1D22A-AS1, EMILIN2, LRRC58, SERTAD2, RASGRP3, RNF213, LRP2, ALG11, LINC03122, COL3A1, H2BC14, MYLK, SNX11, SMAD2, AMOTL2, PDCL3, TBC1D22A, SLC2A3P1, POC1B, ARHGAP21, SGK2, ASAH2, MPP2, MAP7,
SIRT2, SDE2, GAB1, HSPA2, ELOVL6, TBC1D12, MAX, DPYSL5, BAMBI, PAPSS1, SGK3, SGCB, ARHGAP23, INTS9, TMEM184B, ADAMTS1, SNX18, PDGFA, LOC100130331, MBNL1, GPER1, C21orf91, THBS2, SKP2, LIMCH1,
SP140, TATDN3, GLUL, FBH1, MBP, ASPN, TCP11L2, CAVIN4, TMTC4, BROX, ENPP2, EXOC6B, MYORG, CARD8, TRPM6, CHRAC1, DOCK1, KMT2C, TMEM87A, SCCPDH, ARSB, BCAS1, KCTD18, DYNC1LI2, TFEB,
PIN4P1, GATB, NIPAL4, LIG3, NRBP2, MAPRE2, DPYSL2, SLF2, ACSBG1, HMGB4, HHEX, LINC01249, H2BC7, GTF2IP1, ABCA8, VWF, IRAK2, PALS1, SEPTIN10, SUPT20H, SEPTIN2, KLHL6, WDFY2, DNM2, CLPX,
HSD17B7P2, KDELR2, UBE2D3, INVS, CCNK, PLA2G12A, ZNF790, CCDC50, MCL1, H2BC11, KCNJ2, PMS2P1, MSL1, MUSTN1, HSD17B3, JPT2, SLC38A3, H2BC6, FRMD4B, WDR20, CYP27A1, SPI1, STK3, COBLL1, CSF1R,
PACSIN3, PRRG1, NSL1, SHROOM4, SOS1, NOC3L, MDM4, INTS13, CST5, ZNF672, FEZ1, PSEN1, APOD, PRELID3B, SNAP23, MYO1F, PGBD2, OR2L2, MPC1, SLC35A4, KBTBD2, LIX1L, GABPB2, H2BC17, NECAP2,
FN1, HERC2P2, CASP10, DOCK6, MYH11, H2AB1, MAFIP, CPM, DHCR24, LDB3, SOX2-OT, ADIPOR1, DYM, CMKLR1, GPC2, ZFAND3, PARP1, SLED1, TMBIM1, ZNF555, MNDA, DOCK5, EDN3, EIF3J, IL1R1,
NDUFS4, GOLPH3, SP1, HOOK3, CD34, MFSD8, EXOSC3, CAVIN1, ALG13, LINC00632, RFTN2, VEGFA, EGLN3, FAM234A, ZNF621, IFNGR1, PIGN, PHYKPL, TMC6, GNAI3, ELOVL2, CUTC, MYL9, ZNF135, TRIP11,
TJP1, ZNF138, RUFY2, SPATA13, B2M, RAB30, PATL1, CDK6, GUCD1, EPAS1, CDK5RAP2, EEF1A1P12, ABHD17B, PODXL, CLEC7A, NPHP3, GALNT10, ZNF592, BGN, TBC1D17, LOC644422, NDE1, RNF125, GIMAP2, TMA16,
NID2, ZNF385A, GANC, SH3YL1, LINC00471, PSMC2, ADO, SLC48A1, DFFA, IGF1R, HNRNPF, GTF2I, CHADL, NAA25, DAZAP2, TRAPPC10, CCDC121, TLK2, PDZD8, SLC35E3, CHAC2, ZNF664, DYNC1I2, PAQR8, PROM1,
RAB8A, CCND1, COPS2, NUMA1, ATF6, TRPV5, CERS2, CD4, CAPN3, THUMPD3, NPL, CCNE2, FNIP1, RAB7A, RABIF, TJAP1, KPNA3, TMC7, SERTAD3, GGACT, AIF1L, AGBL5, CYP1B1, FAM149B1, KCTD5,
SERINC5, GALK2, KCNJ10, CCNG1, GRPEL1, HAPLN1, ZHX2, PEA15, ITGB1, ANKFY1, PHLDB1, NDRG1, CDKAL1, PLAU, MAP4K5, P4HA1, H3C10, BBIP1, GAB2, EIF2D, FAN1, PIP4K2A, SIGLEC10, HSD17B4, ZSWIM6,
SPG11, CD84, IMPDH2, CDC73, SCD5, ST13P18, PDGFRB, ERICH4, CYB5D1, ADPRH, JUN, TRAFD1, ST13, MYADML2, ZNF70, MYO9B, TEX2, AP4E1, MAP3K7, OSTCP2, AP1G1, SUCLG2, MTURN, RAB10, FBXL7,
ACSL1, DNAJB4, TMEM59, DMRT2, RBM48, ITGB8, DDX43, CD200R1, FOXL2, CCDC157, CRYAB, TPM2, TAF13, SPACDR, SLC66A3, TTLL4, BTN2A3P, RNF141, CELF5, STX2, KATNIP, DYNC1I2P1, TSGA10, SERPINH1, FUBP3,
LRRC32, SOX13, CXCL12, AGPAT5, CNDP1, ARHGAP22, FIP1L1, SLC44A1, RIOK3, NCSTN, UBALD2, NUP93, C1GALT1, PECAM1, DNAJC15, ACTB, MCCC2, EVI2B, EBAG9, NDST1, RAD51B, FGFR2, GTF2H2B, EPN2, BIN2,
NOX5, CHST3, ABCB7, FMOD, PRTG, TNS1, IRF2, DUS4L, GK5, PLEKHB1, ACTL6A, TBC1D15, SLC25A13, POLR3G, CEP350, HBB, PLEKHG1, HOXD1, CYTH1, ADAMTS4, NCAPD2, EHD4, TMEM139, SLAIN1, RCSD1,
ITGB5, WNK1, SLC4A8, ELF1, RPN2, NOP9, OCLN, LOC145783, LAP3, SLC35B2, GEMIN8, TDRD3, SYNM, RBPJ, TMEM168, ACER3, CARD14, ATP6V0E1, CCL14, RPS6KB2, TMTC2, FAM107B, ATL3, TMEM171, CCDC141,
SS18, EDNRA, GINS4, SGPP1, H2AZ2, SHB, SERPINB9, SILC1, ECM2, ZNF639, ARPC5, SCO1, ZNF326, STXBP3, EEF1AKMT3, RBL2, SPOPL, CORO2B, TUG1, PPP1R15B, TOM1L2, PXK, BANF1, DIXDC1, C1QTNF8,
UBAP1, IKZF5, BOLA3, OLFML2A, BEST1, OR4F21, SLC34A1, WWC2, SLC13A3, APBB2, ARFRP1, KANK4, SLCO3A1, AASS, ECHDC1, TMBIM6, CTTNBP2, LRIG2, NUTF2, PLXNB3, SMU1, NBPF7P, NRARP, PPP2R1B, FCGR2B,
HIF3A, CCNB3, MOSPD1, VPS13C, GRAMD2B, SLC19A3, LOC729305, MAN2A1, CTNNA1, HASPIN, TEK, TMEM140, SH3GLB1, ZNF488, PHF11, SFT2D1, CTNNA3, SNX29P2, EVI2A, ENPP4, LOC100190986, SMARCC1, DDI2, ZNRF2, DST,
CXCL1, MYLK2, GTF2E1, PPP2R3A, TMEM179B, NME8, RASSF4, PACS2, RBM6, SWAP70, NADSYN1, ZBTB25, HEMK2, ZNF101, PNN, SGCE, BCAM, CEP85, TMEM151A, RPS6KA2, H2BC9, TAS1R1, NKAIN2, IRAK3, SLC45A3,
LANCL1, GCA, CTSS, TRIM38, CYREN, JPX, MIER3, STRN, CCDC150, HEG1, SNX30, CFHR3, PDCL3P4, SLC46A3, SLC25A19, MAP4K4, TNS2, NFASC, SPP1, NOB1, STRADB, PABIR2, CFH, CTPS2, ERMP1,
AURKC, SIKE1, DIP2A, OGN, ZNF208, SLC5A11, RFFL, DCAF17, PAK2, FOXS1, NIBAN1, NOTCH1, H2AC20, SLFN5, TSPAN8, TRIM59, DOCK8, CLEC2B, F2RL1, DPY19L2P3, GSTM4, PRDX6, PDE8A, FBXO38, SOX18,
UGT2B17, TP53INP2, PYM1, YBX3, PTP4A1, ABTB2, SGPP2, VAMP3, NEAT1, METTL2A, SLC9B1, FGF1, MYO1E, POFUT4, TRIP12, LOC90246, PRELID2, REXO4, COLEC12, ATPAF1, KMT2A, TLX2, SNX6, SLC25A51P1, DNAJB1,
BCOR, COTL1, OR4N2, SNRPD3, OR7E36P, HES1, CHMP2B, GJC2, MAP6D1, NAALADL2, LMCD1, GNLY, PLA2G7, H2BC13, CEP135, FAT1, ITPR2, LAMP1, CKS1B, TPP1, ATP1A2, RGS5, ATG4C, LCOR, HSBP1L1,
COPS5, CCNT1, SLC22A15, SP140L, P2RX7, GART, LAT2, HIP1, SFR1, ANAPC5, ROCK1, SEPTIN4, SCRG1, TSLIG3A, MYO1D, RPL23AP53, CLCN4, FPGT, ADGRF5P1, SNAPC3, MAPK8IP1, SH3PXD2A, ETFBKMT, AFF1, RFC1,
FOLH1, EPM2A, ADGRF5, ELOVL7, FA2H, WDFY3-AS2, PTBP1, DOCK9, ANKMY1, SRGN, ARHGDIB, RHBDD1, PIGM, KIF13B, FAM111A, ZFP3, FAM184B, ID1, GNA13, TFG, TM6SF1, TCFL5, UBE2R2, MED14, FBXO32,
PEDS1, KRTAP8-1, TRAK2, CDKN1C, ZNF682, LOC100294362, SPECC1, SLC30A1, RCC1, ACTMAP, DIPK1A, TLN1, GINM1, DMRTA2, ZNHIT6, XRCC4, CDHR5, CS, SMOX, SUMF1, ATAD1, IDH3A, CNOT1, PI15, NFYA,
GPSM2, MAGT1, H2BC26, ARHGAP31, TBX2, SZRD1, TRIM16, FNTA, PDE4B, SDHC, OTUD6B, ZNF260, NBR1, SERPINB6, ANXA2R, TLR3, ETS1, CDV3, PLEKHH2, CNOT12, SORT1, NOBOX, CTSO, AGPAT4, OR4N3P,
BORCS5, TASOR, TFEC, DHFR2, RAP1A, BLTP1, RIN2, TNFRSF13C, NOTCH2, EMCN, GTF2IRD2P1, MTFR1, IFT80, RHNO1, GXYLT2, PPP1R14A, CAB39, HSPC081, KDM5A, SNRNP70, SMC2, BOK, ACAD11, PNPT1, PIK3C2B,
SMG1P5, S1PR5, GBP2, ARHGAP15, C10orf90, IL6ST, LENG1, S100A1, FMO4, CRIPTO, KICS2, BZW1, SIX1, AAMDC, RAB20, H2AX, CDC5L, FAM95B1, MOG, NOL8, CD164, SGMS1, HDAC2, LGALS9B, NUCKS1,
VCPIP1, UBXN2A, KIAA1328, LIMS3, SIGLEC5, ZCCHC24, SQLE, SNX24, SLC25A29, VEGFC, TSPAN15, POLR2M, ZNF570, ZNF32, SEMA3G, OMD, SYNJ2BP, SVIP, UACA, FMC1, SERPING1, ETNK1, ERBB3, COX20, GREB1L,
EMC2, GPR37L1, HYKK, TMEM50A, SOD3, METAP1D, LINC01061, LIPA, GLDN, ASPRV1, ABCG2, ITPKB, ITGA2, USP8, ARMH3, DMRTC2, MOB1A, GADD45A, CTAGE11P, HIP1R, MYBL1, ZNF311, ENOSF1, LPXN, FCGRT,
ACP5, FARP2, SMAD6, EDIL3, LOC728533, PIGW, SDC3, RIPK2, SRP54, ASCL1, SLC39A7, EAF2, SESTD1, FGD4, IFT20, WWC3, UFL1, OR2AK2, MOBP, FNBP1, ITGA8, ITPRID1, SUGCT, RANBP6, PICSAR,
ANKIB1, HBEGF, RGL3, KPNB1, TMED2, NDUFV3, ABRAXAS1, NTAN1, FBXL3, REST, PREX1, FLJ23867, SLC35F6, ZDHHC14, CSRP1, SYNE3, BTNL9, RDH11, PDE11A, GPN3, LOC100289058, PTP4A2, PSAT1, CLEC1A, EFCAB14,
CXADRP3, LILRB2, HSPA1B, CDK19, PRTFDC1, PLEKHG3, CETP, CLIC4, SHTN1, MMP14, PPIF, ERI2, ZNF100, CCDC88A, TP53TG1, KCTD3, UBE4A, DNA2, TICAM2, METTL8, PLEKHH1, TARP, FTH1P20, USF2, HSPA1A,
PI4K2B, TMEM38B, SLC6A6, AGPAT4-IT1, IQGAP1, JAM2, FXN, H2BC12, YWHAEP5, PRXL2C, RASSF9, DENND5A, ZSCAN31, FGD5, LGI3, LOC442113, TAF1, HLA-H, TOP1P1, EFHD1, AMER2, VRK2, IL17RB, LINC00847, NCAM1,
CD302, CDC42BPA, S100B, KLRB1, MID1IP1, HEATR1, WDR45B, A1BG, CLDN11, DNAH9, SLC8B1, RCBTB2, SLC11A2, SF3B4, CT45A6, MRE11, PTPN14, HAUS4, CBFB, LOC645195, KCNE4, HERPUD1, HMGB3P22, OR2M4, CALD1,
ARPIN, FAAH, TSLIG2, EMC10, CLDND1, CISD2, HK2, VMP1, GGTLC1, ZNF181, STYXL1, DNHD1, TJP2, FOXO4, KLHL4, EFS, LIAS, IP6K3, CDH16, ACTG2, ABCC1, IPO7, MFSD6, RAB21, SEMA7A,
PTGDS, ACACB, SPOUT1, PPARD, APIP, DSE, RNASE6, SELENOP, MARVELD2, NCAPH, PPIB, IFT88, HAUS2, TBC1D5, MAP4, FXYD4, P2RY13, TMCC3, TXNIP, MBD2, LOC100129831, CARNS1, CLK1, COL4A5, ZNF619,
DUS2, TSEN15, LAMP2, TRIM65, LOC100147773, SRPX, RO60, BMP2K, FYCO1, PDIA3, CAMKMT, MBNL2, NFE2L3, ARL17B, SUGT1P1, TRIM56, ST13P1, PSG11, DUSP18, HOMEZ, CNOT9, RASSF8, FRMD5, TRIM5, LOC729915,
PLEKHF2, DCAF13, ITGA5, NUDCD2, ADRA2B, VCF2, LIPE, SNORC, C1orf198, UTY, SLC6A9, OGDH, EOLA2-DT, FOXF1, RAB5C, CH25H, SLC20A2, PI16, RNF32, H2BC10, SMAGP, PDCD6IP, KPNA1, BACE1, SHE,
KRTAP10-5, BTG2, PSMA3, ARID5A, ABHD3, ZBTB3, IKBKB, NENF, DMAC2L, C1GALT1C1, PRKD3, GNG7, SCAMP1-AS1, TPTEP1, APLP1, OR7E156P, LOC728819, CLCC1, PSME4, XRCC5, RNF139, ZNF717, ACER2, DENND2C, PCDHGA3,
ZNF808, SAMSN1, C20orf96, NFATC2, SACM1L, IZUMO4, MT1F, LILRB4, CDH19, SPATA6, LRRC63, PRUNE2, SPSB1, CARD6, CGNL1, CXCR4, RAB1B, KLHL27, DDX23, MAPK8, DAPK2, TNIP2, LURAP1, HEBP1, PARP14,
PMS2P2, SMG1P7, QDPR, NT5DC1, NOX4, CD2, RYBP, C1QC, ALAS2, PRKAR1A, IL13RA1, ELMO1, MYH9, POMT2, ROPN1B, FAM157A, CALCOCO2, RHOG, AMFR, PHF8, LYAR, YIPF4, PCDHB7, AURKA, HPS5,
NT5C1A, TLR10, ACVR1, TMEM63A, RHOB, LINC01001, TAF5L, LOC644450, H2AC6, H2AC21, PLA2G4A, MED13, MRPS33, NAPA, SLC39A11, MYO6, C3orf22, LENG8, PBLD, NFKBIZ, PDCD10, CAT, VMAC, RFC5, FREM2,
AFDN, NCBP3, DENND11, SLC30A5, TCEANC2, CCIN, PDPN, TBCEL, TGIF1, ACADM, ANKRD52, LOC100288929, GSN, DDX59, DBI, SPOCK3, COX16, C1QBP, TTYH2, LHPP, TF, HEY2, MITF, RPE, NLGN3,
TMEM44, VASH1, DOCK10, G0S2, SLC14A1, CNP, FOXQ1, RDX, CMTM3, H2AC15, STK40, MROH7, SNX22, TBC1D4, FAM171A1, DDR1, DDX3X, SORD, QKI, GPBP1L1, ITPR3, CFAP46, AKAP10, HIBCH, ZBTB2,
TLCD5, ARHGAP12, RRAS, H2AC11, DBNDD2, AGFG1, ZNF81, OSBPL9, ROGDI, KLF7, EPS8, ABCD3, CRIP1, IVNS1ABP, WWP1, PAQR5, PLOD3, MROH5, BARD1, PRKAA1, COL11A1, BIRC6, DEPDC7, SLC12A6, COPS7B,
MGC16275, RAB29, ANGPTL4, LAMA3, SLC31A2, CSNK2A1, CSRP2, CYTL1, H2AB2, IL26, EIF1, GPR183, VSTM4, SCNN1B, ZNF572, MPEG1, BTAF1, RECQL, POLR2J2, PMEPA1, CLEC9A, LINC01278, KIF1C, COLGALT2, MRPL50,
BLNK, TACSTD2, OCLM, LINC00999, LPAR1, TMEM98, RBP7, PPP1R3B, PLAAT3, PPIC, CXCL16, ADGRF5P2, PDPR, TTF2, CD163, POLA1, MKRN3, MSANTD3, SNX5, CD44, TAF1L, ADAP2, ARHGEF5, INSIG1, NET1,
ZDHHC9, ATP6V0A2, OR7E24, DTX3L, CYYR1, PAIP2B, PAFAH1B2, WWC1, RBPMS, UBE4B, SLC30A10, LOC220729, TMEM117, ATF3, ARID1A, ZNFX1, SLC39A9, PTPRE, DLL1, LPAR6, TRIM44, DRC8, FN3K, PLS3, RHOQ,
EPB41L3, MIEN1, LOC728024, CAPZB, VAMP8, FBXO7, ZNF24, ELOVL1, CPSF2, MTMR2, CEP104, RRBP1, C7, FUNDC1, CD8B, EGLN1, UBE2H, TRPV3, LGR5, GIMAP4, CPT1A, ST6GALNAC1, TSPAN31, TES, KXD1,
OMA1, RNASE1, CD69, YTHDF3, LOC283701, LDLRAD4, CDK2AP1, CINP, RTKN, PHF10, LRRFIP2, BRCA1, RIPK1, PMP2, ACTA2, ACVRL1
